positive regulation of skeletal muscle hypertrophy
Canis lupus familiaris, Gene Ontology annotations

Any process that activates or increases the frequency, rate or extent of skeletal muscle hypertrophy.

Identifier: GO:1904206
Synonyms: up regulation of skeletal muscle hypertrophy; up-regulation of skeletal muscle hypertrophy; upregulation of skeletal muscle hypertrophy
Parent terms: is a positive regulation of muscle hypertrophy; is a positive regulation of muscle adaptation; is a regulation of skeletal muscle hypertrophy
Regulates: positively regulates skeletal muscle hypertrophy
Aspect: biological process
Evidence codes: IEA electronic annotation

Genes annotated directly (1):
- MYMK (myomaker, myoblast fusion factor): involved in, IEA
